Coffin-Siris syndrome 1
Mus musculus, Rat Genome Database disease ontology annotations

A Coffin-Siris syndrome that has material basis in an autosomal dominant mutation of the ARID1B gene on chromosome 6q25.3.

Identifier: DOID:0070042
Synonyms: ARID1B-related bafopathy; ARID1B-related condition; ARID1B-related disorder; autosomal dominant mental retardation 12; CSS1; HHID
Parent terms: is a Coffin-Siris syndrome
Evidence codes: IAGP association of genotype and phenotype; ISO sequence orthology

Genes annotated directly (10):
- Sox4 (SRY (sex determining region Y)-box 4): ISO from ClinVar PMID:25741868
- Plin4 (perilipin 4): ISO from ClinVar PMID:25741868
- Arid2 (AT-rich interaction domain 2): ISO from ClinVar PMID:25741868
- Arid1a (AT-rich interaction domain 1A): ISO from ClinVar PMID:22426308
- Smarcc2 (SWI/SNF related BAF chromatin remodeling complex subunit C2): ISO from ClinVar PMID:25741868
- Smarca2 (SWI/SNF related BAF chromatin remodeling complex subunit ATPase 2): ISO from ClinVar PMID:22366787
- Sox11 (SRY (sex determining region Y)-box 11): ISO from ClinVar PMID:25741868
- Bicra (BRD4 interacting chromatin remodeling complex associated protein): ISO from ClinVar PMID:25741868
- Arid1b (AT-rich interaction domain 1B): IAGP from MouseDO; ISO from OMIM; ISO from ClinVar PMID:16199547
- Smarca4 (SWI/SNF related, matrix associated, actin dependent regulator of chromatin, subfamily a, member 4): ISO from ClinVar PMID:17576681; ISO from ClinVar PMID:25741868
